amine transmembrane transporter activity
Canis lupus familiaris, Gene Ontology annotations

Enables the transfer of amines, including polyamines, from one side of a membrane to the other. Amines are organic compounds that are weakly basic in character and contain an amino (-NH2) or substituted amino group.

Identifier: GO:0005275
Synonyms: amine/polyamine transmembrane transporter activity; amino acid-polyamine transmembrane transporter activity
Parent terms: is a transmembrane transporter activity
Child terms with annotated genes: methylammonium transmembrane transporter activity (2); ethanolamine transmembrane transporter activity (3)
Aspect: molecular function
Evidence codes: IEA electronic annotation

Genes annotated directly (1):
- SLC22A2 (solute carrier family 22 member 2): enables, IEA

Further genes annotated to more specific terms (5):
- FLVCR1 (FLVCR choline and heme transporter 1)
- SLC44A2 (solute carrier family 44 member 2)
- RHAG (Rh associated glycoprotein)
- FLVCR2 (FLVCR heme transporter 2)
- AQP8 (aquaporin 8)
